Pathway: dopamine degradation
Species: Mus musculus
Database: MouseCyc, ConsensusPathDB

Genes (9):
- Aldh1a7 (aldehyde dehydrogenase family 1, subfamily A7)
- Aldh2 (aldehyde dehydrogenase 2, mitochondrial)
- Comt (catechol-O-methyltransferase)
- Comtd1 (catechol-O-methyltransferase domain containing 1)
- ENSMUSG00000098892
- Maoa (monoamine oxidase A)
- Maob (monoamine oxidase B)
- Sult1a1 (sulfotransferase family 1A, phenol-preferring, member 1)
- Tomt (transmembrane O-methyltransferase)
